Organism: Homo sapiens
Source: Rat Genome Database disease ontology annotations
Evidence codes: EXP inferred from experiment; IAGP association of genotype and phenotype

Genes annotated directly (1):
- ABCB11 (ATP binding cassette subfamily B member 11): EXP from CTD PMID:36142670; IAGP from ClinVar; IAGP from OMIM; 52 more | disease progression, IAGP PMID:20447715; IAGP PMID:23758865

Disease: progressive familial intrahepatic cholestasis 2
A progressive familial intrahepatic cholestasis characterized by autosomal recessive inheritance that has material basis in mutation in the ABCB11 gene on chromosome 2q31.
Identifier: DOID:0070222
Synonyms: BSEP deficiency; PFIC2; progressive familial intrahepatic cholestasis type 2
Parent terms: is a autosomal recessive disease; is a progressive familial intrahepatic cholestasis
